BATF (basic leucine zipper ATF-like transcription factor)
Homo sapiens, ChEA3, Enrichr query co-occurrence library

Content: the 300 genes that most often appear with the factor in gene lists submitted for enrichment analysis

Co-occurring genes (299):
CXCL10 IRF8 CCL5 BCL3 IRF1 SOCS3 AURKB TNFAIP3 RGS1 ICAM1 IL1B FCER1G GBP2 FOS BHLHE40 PLEK BIRC3 TNFRSF1B CD83 CCR7 TOX4 ISG20 CD74 GADD45B NFKBIA
EGR1 CCL4 SAMSN1 CD14 STAT1 TNF ATF3 CXCR4 NCF4 ITGB2 LGALS13 CCL2 RAC2 TLR2 CD48 CTSS PSMB9 HOOK2 IL10RA SEPSECS SLAMF7 CORO1A CD44 HCK SRGN
CD53 SELL S100A9 SOCS1 LAPTM5 CD69 LCP2 LONP1 IRF7 FYB1 TYROBP ISG15 PTPRC MYO1F IFITM1 C1QB CST7 PRDM1 CD274 BATF3 IER3 ITGAL CDKN1A LTB DLEC1
S100A8 IFIT3 JUNB ALOX5AP IL1RN GBP5 GPR65 SELPLG EGR2 HCLS1 DUSP2 IRF4 TIMP1 PLAUR IL2RG MAP3K8 NFKBIZ DDIT4 SEC14L2 TNFSF10 CEBPB TGFBI LY86 PSMB8 RSAD2
TRAF1 IL7R ARHGDIB CYTIP SPI1 S100A4 LGALS3 CD38 AIF1 CTSC IL2RB CD52 CALHM6 CD86 CASP4 TNFAIP2 ZBP1 RUNX3 TNFRSF9 MT2A LGALS1 C1QA CCL3 DUSP5 IKZF1
CASP1 CCR5 FGR EPSTI1 OASL MYO1G GPR183 RGS16 C3AR1 VAV1 IL6 MYC SLC15A3 RHOH PIK3AP1 NKG7 OAS2 C1QC CCR1 CYBB GZMA C3 IL2RA BST2 HMOX1
NCOA3 IFIT2 TINAGL1 NFKB2 RELB GZMB CSTB ID2 EBI3 CXCL2 HOOK3 ITM2C CSF2RB CYTH4 LCK STX11 PLPPR3 THBS1 NCF2 STAT4 CD2 IFITM3 ETS1 CLEC7A MPEG1
FCGR2B RUNX1 CD40 IL1R2 PMAIP1 ADM ZFP36 LCN2 PTGER4 CXXC1 GBP4 CD3D CAPG PTPN6 RTP4 NFKBIE IFIT1 BCL6 IL21R CEBPD PTGS2 BASP1 MMP9 ADAM8 RGS18
ITGAM CD300A NFIL3 CXCL1 SLC16A3 GATA3 RGS2 MS4A4A IFIH1 MAFB SMIM29 UPP1 PTP4A3 CYBA FGL2 FOSL2 COTL1 KLF6 PXDN ZC3H12A DUSP12 FASN CXCL9 CTSH STAT3
JUN IGSF6 SGK1 NLRP3 MX1 SASH3 LY6E CISH CSF3R IFI44 GNA15 SLC11A1 PTAFR FERMT3 GLIPR2 CCRL2 TSC22D3 TNFSF13B CIITA TRAF3 NCF1 ANXA1 GDF15 AIM2 LSP1
FPR1 UBE2L6 LYN PYCARD PARP14 IFI30 ARHGAP9 SERPINE1 SYK MTHFD2 SLC7A5 GPR84 PSTPIP1 SLC2A3 PDE4B CCR2 XBP1P1 MAFF TENT5C IFI35 CSF1R PIK3R5 VIM TGM2 GCH1
GMFG ANXA2 DOK2 DUSP4 NIBAN1 ITGA4 LPXN SLAMF1 TLR1 LAIR1 CD37 PTPN7 CSF1 IL10 PFKFB3 S100A6 OAS3 EMP3 HAVCR2 XAF1 ADGRE1 SP110 B2M GLRX
